hsa-miR-4785
Homo sapiens, Harmonizome dataset TargetScan Predicted Conserved microRNA Targets

Link: http://www.targetscan.org/cgi-bin/targetscan/vert_70/targetscan.cgi?mirg=hsa-miR-4785
Set type: microRNA
Association: target gene-microRNA associations predicted using conserved miRNA seed sequences
Measurement: association by computational motif search

Genes (7):
FAM53C CAMK2N2 TGIF2 KIAA0930 OTP GATC LPP
